# gastric tubular adenocarcinoma

Organism: Rattus norvegicus
Source: Rat Genome Database disease ontology annotations
Evidence codes: ISO sequence orthology

Genes annotated directly (2):
- Gli1 (GLI family zinc finger 1): ISO PMID:17259107
- Smo (smoothened, frizzled class receptor): ISO PMID:17259107

Identifier: DOID:6595
Synonyms: tubular adenocarcinoma of stomach
Parent terms: is a gastric adenocarcinoma; is a tubular adenocarcinoma
